peptidase activator activity (GO:0016504)
Homo sapiens, miEAA, GO Annotations indirect mature

microRNAs (129):
hsa-let-7a-5p, hsa-let-7b-5p, hsa-let-7c-5p, hsa-let-7d-5p, hsa-let-7e-5p, hsa-let-7f-5p, hsa-let-7g-5p, hsa-let-7i-5p, hsa-miR-103a-3p, hsa-miR-106a-5p, hsa-miR-106b-5p, hsa-miR-107, hsa-miR-1183, hsa-miR-1238-3p, hsa-miR-124-3p, hsa-miR-1261, hsa-miR-1303, hsa-miR-132-3p, hsa-miR-1343-3p, hsa-miR-142-3p, hsa-miR-155-5p, hsa-miR-16-5p, hsa-miR-17-5p, hsa-miR-182-5p, hsa-miR-1908-5p,
hsa-miR-1911-3p, hsa-miR-192-5p, hsa-miR-194-5p, hsa-miR-1976, hsa-miR-199a-5p, hsa-miR-203a-3p, hsa-miR-204-3p, hsa-miR-208a-5p, hsa-miR-208b-5p, hsa-miR-20a-5p, hsa-miR-20b-3p, hsa-miR-20b-5p, hsa-miR-2114-3p, hsa-miR-215-5p, hsa-miR-218-5p, hsa-miR-26b-5p, hsa-miR-27a-3p, hsa-miR-27b-3p, hsa-miR-30a-5p, hsa-miR-3140-3p, hsa-miR-3201, hsa-miR-338-5p, hsa-miR-34b-5p, hsa-miR-34c-5p, hsa-miR-3609,
hsa-miR-375-3p, hsa-miR-3927-3p, hsa-miR-3973, hsa-miR-4255, hsa-miR-4257, hsa-miR-4269, hsa-miR-4277, hsa-miR-4325, hsa-miR-4326, hsa-miR-4438, hsa-miR-4451, hsa-miR-4453, hsa-miR-4458, hsa-miR-4463, hsa-miR-4468, hsa-miR-4477b, hsa-miR-4500, hsa-miR-4511, hsa-miR-4514, hsa-miR-4517, hsa-miR-4538, hsa-miR-4645-5p, hsa-miR-4646-5p, hsa-miR-4673, hsa-miR-4691-5p,
hsa-miR-4692, hsa-miR-4699-3p, hsa-miR-4722-3p, hsa-miR-4722-5p, hsa-miR-4740-3p, hsa-miR-4747-5p, hsa-miR-4791, hsa-miR-4793-3p, hsa-miR-4796-3p, hsa-miR-5004-3p, hsa-miR-5089-5p, hsa-miR-5193, hsa-miR-5196-5p, hsa-miR-519d-3p, hsa-miR-520g-3p, hsa-miR-520h, hsa-miR-526b-3p, hsa-miR-548ah-5p, hsa-miR-556-5p, hsa-miR-584-3p, hsa-miR-6073, hsa-miR-6165, hsa-miR-617, hsa-miR-619-5p, hsa-miR-625-5p,
hsa-miR-627-3p, hsa-miR-6504-3p, hsa-miR-6506-5p, hsa-miR-651-3p, hsa-miR-660-3p, hsa-miR-663a, hsa-miR-670-3p, hsa-miR-6715b-5p, hsa-miR-6727-3p, hsa-miR-6742-3p, hsa-miR-6747-3p, hsa-miR-6749-3p, hsa-miR-6753-5p, hsa-miR-6778-3p, hsa-miR-6783-3p, hsa-miR-6787-5p, hsa-miR-6792-3p, hsa-miR-6804-3p, hsa-miR-6823-3p, hsa-miR-6831-5p, hsa-miR-6852-5p, hsa-miR-7-5p, hsa-miR-7151-3p, hsa-miR-766-5p, hsa-miR-7856-5p,
hsa-miR-873-5p, hsa-miR-93-5p, hsa-miR-939-3p, hsa-miR-98-5p
